Organism: Homo sapiens
Source: miEAA, GO Annotations indirect mature

microRNAs (146):
hsa-miR-1178-3p hsa-miR-1224-5p hsa-miR-1228-3p hsa-miR-1236-5p hsa-miR-1249-5p hsa-miR-1253 hsa-miR-1272 hsa-miR-1275 hsa-miR-1322 hsa-miR-138-5p hsa-miR-140-3p hsa-miR-147a hsa-miR-15a-5p hsa-miR-15b-5p hsa-miR-16-5p hsa-miR-185-5p hsa-miR-188-3p hsa-miR-1914-3p hsa-miR-195-5p hsa-miR-199a-3p hsa-miR-199b-3p hsa-miR-21-5p hsa-miR-2110 hsa-miR-2114-5p hsa-miR-214-3p
hsa-miR-216a-5p hsa-miR-218-2-3p hsa-miR-218-5p hsa-miR-219a-5p hsa-miR-26b-5p hsa-miR-3065-3p hsa-miR-30a-5p hsa-miR-3121-3p hsa-miR-3129-5p hsa-miR-3144-5p hsa-miR-3150b-3p hsa-miR-3153 hsa-miR-3165 hsa-miR-3174 hsa-miR-3179 hsa-miR-3191-3p hsa-miR-3202 hsa-miR-329-3p hsa-miR-34a-3p hsa-miR-3617-3p hsa-miR-3619-5p hsa-miR-362-3p hsa-miR-3675-5p hsa-miR-3915 hsa-miR-424-5p
hsa-miR-4257 hsa-miR-4271 hsa-miR-4274 hsa-miR-4291 hsa-miR-4306 hsa-miR-4330 hsa-miR-4433a-5p hsa-miR-4438 hsa-miR-4445-5p hsa-miR-4447 hsa-miR-4456 hsa-miR-4472 hsa-miR-4510 hsa-miR-4519 hsa-miR-4525 hsa-miR-4533 hsa-miR-4644 hsa-miR-4652-5p hsa-miR-4665-5p hsa-miR-4688 hsa-miR-4689 hsa-miR-4693-3p hsa-miR-4711-3p hsa-miR-4723-5p hsa-miR-4725-3p
hsa-miR-4761-5p hsa-miR-4765 hsa-miR-4779 hsa-miR-4782-3p hsa-miR-4784 hsa-miR-496 hsa-miR-497-5p hsa-miR-5010-5p hsa-miR-508-3p hsa-miR-5087 hsa-miR-511-5p hsa-miR-5192 hsa-miR-5194 hsa-miR-548ac hsa-miR-548bb-3p hsa-miR-548d-3p hsa-miR-548e-5p hsa-miR-548h-3p hsa-miR-548m hsa-miR-548z hsa-miR-5586-3p hsa-miR-5588-3p hsa-miR-5698 hsa-miR-584-5p hsa-miR-604
hsa-miR-6079 hsa-miR-6127 hsa-miR-6129 hsa-miR-6130 hsa-miR-6133 hsa-miR-625-5p hsa-miR-627-3p hsa-miR-636 hsa-miR-6515-5p hsa-miR-6716-5p hsa-miR-6731-5p hsa-miR-6733-5p hsa-miR-6738-5p hsa-miR-6739-5p hsa-miR-6743-5p hsa-miR-6760-5p hsa-miR-6766-3p hsa-miR-6780b-5p hsa-miR-6795-3p hsa-miR-6795-5p hsa-miR-6797-5p hsa-miR-6810-5p hsa-miR-6818-5p hsa-miR-6830-3p hsa-miR-6838-5p
hsa-miR-6847-5p hsa-miR-6858-5p hsa-miR-6870-5p hsa-miR-6873-5p hsa-miR-6878-5p hsa-miR-6880-5p hsa-miR-6890-5p hsa-miR-7111-5p hsa-miR-7112-3p hsa-miR-758-5p hsa-miR-761 hsa-miR-765 hsa-miR-7847-3p hsa-miR-7976 hsa-miR-8069 hsa-miR-8071 hsa-miR-8085 hsa-miR-892c-5p hsa-miR-922 hsa-miR-92a-2-5p hsa-miR-96-3p

microRNA set: ubiquitin conjugating enzyme complex (GO:0031371)
